Organism: Homo sapiens
Source: miEAA, GO Annotations indirect mature

microRNAs (30):
- hsa-miR-129-5p
- hsa-miR-132-3p
- hsa-miR-1468-3p
- hsa-miR-192-5p
- hsa-miR-1976
- hsa-miR-215-5p
- hsa-miR-27a-3p
- hsa-miR-34a-5p
- hsa-miR-365a-3p
- hsa-miR-3672
- hsa-miR-4252
- hsa-miR-4421
- hsa-miR-4438
- hsa-miR-4524a-3p
- hsa-miR-4797-5p
- hsa-miR-484
- hsa-miR-5007-5p
- hsa-miR-548aj-5p
- hsa-miR-548aw
- hsa-miR-548f-5p
- hsa-miR-548g-5p
- hsa-miR-548x-5p
- hsa-miR-5699-3p
- hsa-miR-6504-3p
- hsa-miR-6748-3p
- hsa-miR-6807-5p
- hsa-miR-6864-3p
- hsa-miR-6889-3p
- hsa-miR-7151-3p
- hsa-miR-8055

microRNA set: inositol monophosphate 1-phosphatase activity (GO:0008934)
